# ventral sensory complex anlage

Organism: Drosophila melanogaster
Source: Alliance of Genome Resources curated wild-type expression

A(n) anlage that develops into some ventral sensory complex primordium.

Genes expressed here (49):
- ac (achaete): (embryonic stage 12, RNA in situ); (embryonic stage 11, RNA in situ)
- B-H1 (BarH1): (embryonic stage 12, RNA in situ); (embryonic stage 11, RNA in situ)
- cato (cousin of atonal): (embryonic stage 12, RNA in situ); (embryonic stage 11, RNA in situ)
- CG14253 (uncharacterized protein): (embryonic stage 12, RNA in situ); (embryonic stage 11, RNA in situ)
- CG18675 (uncharacterized protein): (embryonic stage 11, RNA in situ); (embryonic stage 12, RNA in situ)
- CG45105 (uncharacterized protein): (embryonic stage 11, RNA in situ); (embryonic stage 12, RNA in situ)
- CG5196 (uncharacterized protein): (embryonic stage 11, RNA in situ); (embryonic stage 12, RNA in situ)
- CG5359 (uncharacterized protein): (embryonic stage 11, RNA in situ); (embryonic stage 12, RNA in situ)
- CG9135 (uncharacterized protein): (embryonic stage 12, RNA in situ); (embryonic stage 11, RNA in situ)
- Cp110 (Centriolar coiled coil protein 110kDa): (embryonic stage 11, RNA in situ); (embryonic stage 12, RNA in situ)
- cpo (couch potato): (embryonic stage 12, RNA in situ); (embryonic stage 11, RNA in situ)
- CtsL1 (Cathepsin L1): (embryonic stage 12, RNA in situ); (embryonic stage 11, RNA in situ)
- CycA (Cyclin A): (embryonic stage 11, RNA in situ); (embryonic stage 12, RNA in situ)
- CycB3 (Cyclin B3): (embryonic stage 12, RNA in situ); (embryonic stage 11, RNA in situ)
- Dfd (Deformed): (embryonic stage 12, RNA in situ); (embryonic stage 11, RNA in situ)
- dnd (dead end): (embryonic stage 11, RNA in situ); (embryonic stage 12, RNA in situ)
- dpa (disc proliferation abnormal): (embryonic stage 12, RNA in situ); (embryonic stage 11, RNA in situ)
- Dr (Drop): (embryonic stage 11, RNA in situ); (embryonic stage 12, RNA in situ)
- eya (eyes absent): (embryonic stage 11, RNA in situ); (embryonic stage 12, RNA in situ)
- fj (four-jointed): (embryonic stage 12, RNA in situ); (embryonic stage 11, RNA in situ)
- GlcAT-P (Glucuronyltransferase P): (embryonic stage 11, RNA in situ); (embryonic stage 12, RNA in situ)
- Hsp83 (Heat shock protein 83): (embryonic stage 12, RNA in situ); (embryonic stage 11, RNA in situ)
- IFT46 (Intraflagellar transport 46): (embryonic stage 12, RNA in situ); (embryonic stage 11, RNA in situ)
- insc (inscuteable): (embryonic stage 11, RNA in situ); (embryonic stage 12, RNA in situ)
- janA (janus A): (embryonic stage 11, RNA in situ); (embryonic stage 12, RNA in situ)
- kn (knot): (embryonic stage 11, RNA in situ); (embryonic stage 12, RNA in situ)
- ktub (king tubby): (embryonic stage 12, RNA in situ); (embryonic stage 11, RNA in situ)
- l(1)sc (lethal of scute): (embryonic stage 11, RNA in situ); (embryonic stage 12, RNA in situ)
- loco (locomotion defects): (embryonic stage 12, RNA in situ); (embryonic stage 11, RNA in situ)
- lola (longitudinals lacking): (embryonic stage 11, RNA in situ); (embryonic stage 12, RNA in situ)
- mars (mars): (embryonic stage 12, RNA in situ); (embryonic stage 11, RNA in situ)
- Mcm2 (Minichromosome maintenance 2): (embryonic stage 12, RNA in situ); (embryonic stage 11, RNA in situ)
- mira (miranda): (embryonic stage 11, RNA in situ); (embryonic stage 12, RNA in situ)
- neur (neuralized): (embryonic stage 12, RNA in situ); (embryonic stage 11, RNA in situ)
- NtR (NtR): (embryonic stage 12, RNA in situ); (embryonic stage 11, RNA in situ)
- nvy (nervy): (embryonic stage 12, RNA in situ); (embryonic stage 11, RNA in situ)
- pdm2 (POU domain protein 2): (embryonic stage 11, RNA in situ); (embryonic stage 12, RNA in situ)
- pros (prospero): (embryonic stage 11, RNA in situ); (embryonic stage 12, RNA in situ)
- repo (reversed polarity): (embryonic stage 11, RNA in situ); (embryonic stage 12, RNA in situ)
- Rfx (Rfx): (embryonic stage 11, RNA in situ); (embryonic stage 12, RNA in situ)
- run (runt): (embryonic stage 12, RNA in situ); (embryonic stage 11, RNA in situ)
- scrt (scratch): (embryonic stage 11, RNA in situ); (embryonic stage 12, RNA in situ)
- sens (senseless): (embryonic stage 11, RNA in situ); (embryonic stage 12, RNA in situ)
- seq (sequoia): (embryonic stage 12, RNA in situ); (embryonic stage 11, RNA in situ)
- sna (snail): (embryonic stage 11, RNA in situ); (embryonic stage 12, RNA in situ)
- Sox15 (Sox box protein 15): (embryonic stage 12, RNA in situ); (embryonic stage 11, RNA in situ)
- Su(H) (Suppressor of Hairless): (embryonic stage 11, RNA in situ); (embryonic stage 12, RNA in situ)
- Sulf1 (Sulfated): (embryonic stage 11, RNA in situ); (embryonic stage 12, RNA in situ)
- sv (shaven): (embryonic stage 11, RNA in situ); (embryonic stage 12, RNA in situ)

Identifier: FBbt:00007047
Parent terms: is a developing embryonic structure; is a anlage; part of ventral trunk epidermis primordium
